hereditary spastic paraplegia 63
Xenopus tropicalis, Alliance of Genome Resources disease annotations

A hereditary spastic paraplegia that has material basis in mutation in the AMPD2 gene on chromosome 1p13.

Identifier: DOID:0110814
Synonyms: autosomal recessive spastic paraplegia 63; spastic paraplegia 63; SPG63
Parent terms: is a autosomal recessive disease; is a hereditary spastic paraplegia
Evidence codes: IEA electronic annotation

Associated genes (1):
- ampd2 (adenosine monophosphate deaminase 2): implicated via orthology, IEA based on AMPD2 (Hsa)
